glutamate-tRNA ligase activity
Candida parapsilosis CDC317, Gene Ontology annotations

Catalysis of the reaction: ATP + L-glutamate + tRNA(Glu) = AMP + diphosphate + L-glutamyl-tRNA(Glu).

Identifier: GO:0004818
Synonyms: glutamyl-tRNA synthetase activity
Parent terms: is a aminoacyl-tRNA ligase activity
Aspect: molecular function
Evidence codes: IEA electronic annotation

Genes annotated directly (1):
- CPAR2_802340 (glutamate--tRNA ligase): enables, IEA
